# Megarbane Jalkh syndrome

Organism: Homo sapiens
Source: Enrichr library Rare Diseases AutoRIF ARCHS4 Predictions
Set type: genes associated with a disease
Resource: https://amp.pharm.mssm.edu/geneshot/

Genes (200):
A2M ABL1 ACTN1 ADAM9 ADAMTS12 ADAMTS2 ADAMTS7 ADGRA2 ANGPTL2 ANKFY1 ANO6 ANTXR1 ANXA5 APLP2 APP ARHGAP31 ARHGEF17 ARHGEF40 ATP2B4 ATRN BMP1 C1orf198 CALD1 CALU CCDC80
CCN2 CD248 CD276 CD63 CD81 CDC42BPB CDH11 CDH2 CHPF CHST3 CKAP4 CLIC4 CNN3 COL11A1 COL12A1 COL16A1 COL1A1 COL1A2 COL3A1 COL4A2 COL4A5 COL5A1 COL5A2 COL6A1 COL6A2
COL6A3 CRIM1 CRTAP CTNNA1 CTNNB1 CYFIP1 DAB2 DAG1 DDR2 DENND2B DENND5A DOCK1 EFEMP2 EHD2 EMILIN1 EVC EXT1 EXT2 FBLN2 FERMT2 FIBIN FKBP10 FKBP9 FMNL2 FN1
FNDC3B FRMD6 FSTL1 GAS1 GASK1B GLUD1 GNG12 GNS GPC1 GPR107 GPX8 HDLBP HEG1 HTRA1 IGF2R ITGA11 ITGAV ITGB1 ITGB5 ITGBL1 JCAD KIF13A KIRREL1 LAMA4 LAMB1
LAMB2 LAMC1 LAMP1 LHFPL2 LHFPL6 LOX LOXL1 LOXL2 LPAR1 LRP1 LSS LTBP1 LTBP2 MAP4 MAP4K4 MEGF8 MERTK MMP14 MMP2 MPDZ MRC2 MXRA8 MYOF NAGLU NDST1
NFATC4 NFE2L1 NID1 NID2 NOMO1 NOTCH2 NRP1 OSMR P3H3 P4HA1 PALLD PAMR1 PARVA PCDHGC3 PCOLCE PDGFRB PLOD1 PLOD2 PLPP3 PLXNA1 POFUT2 PRRX1 PTK7 PTPRM PTPRS
PTTG1IP PXDC1 PXDN QKI RCN1 RCN3 RPS6KA2 RRBP1 SASH1 SCARA3 SCARB2 SCARF2 SDC2 SEC23A SEC61A1 SELENON SEPTIN10 SEPTIN11 SEPTIN2 SERPINH1 SH3BP4 SH3PXD2A SH3PXD2B SLC12A4 SLC39A7
SNX33 SPAG9 SPARC SPRED1 SSC5D SULF1 SYDE1 TAGLN TEAD1 TEAD3 THBS2 TIMP2 TMEM47 TNC TNS3 TPM4 TRAM2 TSPAN4 TTYH1 TTYH3 VASN VAT1 VIM WLS ZCCHC24
